ansiform lobule crus I
Mus musculus, Alliance of Genome Resources curated wild-type expression

Identifier: EMAPA:37398
Parent terms: part of ansiform lobule
Aspect: anatomical structure

Genes expressed here (1):
- Pcdh10 (protocadherin 10): (TS28, knock-in reporter) PMID:28542916; (TS28, knock-in reporter) PMID:31891184
